Transcription factor: POU4F3 (POU class 4 homeobox 3)
Species: Homo sapiens
Database: ChEA3 tissue library, cervix
Content: genes co-expressed with the factor in samples of this tissue

Co-expressed genes (300):
RP11-47G4.1 PFN1P9 RPL12P36 KIF4CP GAPDHP75 RP11-263K19.8 CNN2P7 RP11-451J24.1 OR8H1 RP11-566K11.2 RP11-114H7.2 CHMP1AP1 AC087499.5 GAPDHP56 KRTAP10-5 OR4S2 PEX12P1 OR2AG2 MTND2P15 LRIT1 ABCD1P2 RP11-641A6.5 GS1-466O4.5 ALDOAP2 RP11-350O14.18
MTCO1P18 PHB1P10 RCC2P3 RP11-77G22.2 KRT18P49 RPS8P6 RP1-127B20.4 AC098831.4 AC087163.3 RP11-665C16.8 RP11-524L6.2 ELANE FOXB2 ZNF524 CAMK2N2 PRDX2P2 RP11-398J16.1 CH507-9B2.4 RP11-4M23.4 ITIH6 RP11-97O12.3 AC005336.5 RPL5P26 RP4-669P10.19 ZNF580
RP11-807H22.5 ALKAL1 TLE5 RP11-244F12.1 CRYAA KLF8P1 RPL37P1 HRCT1 DNMT3L FAM8A6P OR2S1P MPG AC139712.2 CTC-490E21.13 RPL19P18 IGHV3-65 RP11-609L3.1 TXNP1 HNRNPA1P22 RP11-366M4.17 HNRNPDLP2 P2RX6P SEPHS1P1 ATP5MC1P7 FGF21
GS1-257G1.1 RP11-1J11.1 MFAP1P1 LCE5A RP11-46H11.2 MTND1P15 RP11-365F18.1 KRT8P19 THAP4 RP11-889L3.4 NEU2 FAM171A2 RPL5P32 RP3-399J4.2 RP11-193H5.7 JSRP1 RPL31P3 RP5-1061H20.3 GAPDHP24 PPIAP28 RP11-251G23.2 C19orf73 CTD-2587H24.4 ATP5F1CP1 TMEM160
AF121897.4 GAPDHP41 CTB-47B8.5 RP11-259G18.1 CH507-9B2.2 LGMNP1 LOC440461 RP11-48O20.5 AMHR2 CTD-2616J11.11 LRRC26 GAPDHP69 AC017079.3 ST13P16 MIR1199 SYNGR3 AC002314.4 TBATA CTB-162E12.1 SIGMAR1 WNT6 TMEM37 NDUFB4P12 PRAC1 PKMP2
URGCP-MRPS24 UCN RTN2 NRGN RP11-1H15.1 RP11-697E2.7 LHPP CALY EEF1A1P34 XXBAC-BPG248L24.12 CMC4 REEP6 FEN1P1 TRPC6P1 C19orf81 OTOP2 SNRPCP1 AC103563.4 ZNRF2P1 RHBDD2 BBLN ACTBP11 RP11-122G18.7 SAC3D1 TMUB1
FAM167B ORAI1 AGPAT1 RP5-837M10.1 CFD PCDH8 NEURL2 ITPKA FAM201B PEBP4 CDC42EP1 AL031664.1 NRTN VKORC1 PCGF2 PFN1P11 BORCS6 CTD-2140B24.4 ACTBP7 HAPLN2 RP11-529A4.4 AC005014.5 RP11-829H16.2 UBE2M ENTPD2
RAD21L1 C1QL1 ST20-MTHFS FAM234A UPK3BP1 STK32C PCSK4 NT5M PTH2 RP11-159J3.1 CYB5R3 CTD-2008P7.6 RP11-651P23.2 HSPB1P2 FBXL16 RP11-326I11.1 RPL18AP15 CCNO PRR7 NPFF CTD-2192J16.22 ECEL1P1 EMD RP11-5A19.5 RP11-425L10.1
H3P44 RAB11AP1 UBALD2 RP11-550F7.1 WBP1LP2 MRPL28 TMCC2 SAMD10 CCDC51 SOX12 FKBP8 EMC6 DMTN LMAN2 CTD-2537I9.19 RP11-740N7.4 U40455.1 RP1-261G23.4 SCAND1 C2orf78 MIF CTD-2126E3.5 CLDND2 PRKCG AC015977.5
GAMT SYNGR4 GJD3 TBC1D28 RP1-4G17.5 ZNF358 PEMT RP11-1042B17.1 SMIM45 RP11-12M9.4 OTOF PAQR4 MIMS3P ENDOG MAFIP RPS26P2 RAD23A SLC7A5 ARMH2 PLPPR2 MSMP SGCA PLK5 ATP5MF-PTCD1 AL050303.11
CTD-3148I10.9 OR5S1P EFNA2 ECHDC3 RAB11B CTD-2021A8.2 GPX4 RP1-317E23.6 ZNF784 CTD-2410N18.5 GDF1 IGLJCOR18 AC009517.2 ZNF676 RP11-446E24.4 NICOL1 ADISSP RPL27AP5 RPRML ROGDI GIP DNPH1 NR2F6 PRRT1 ADCK2
RPS16P9 GAS2L1P2 TMEM187 CTC-554D6.1 ZNF385A PYCR1 PRR25 CHCHD2P8 INTS15 TSR3 CITED4 MESP1 HNRNPH1P3 MAPK3 AC112497.1 PCBP2P3 CLPP CUTA TLE2 ZNF579 FITM1 ASPHD1 ANGPTL6 PALM SPACDR
